Organism: Homo sapiens
Source: DISEASES (Jensen lab), knowledge channel; confidence from 1 to 5

Genes annotated directly (1):
- AANAT (aralkylamine N-acetyltransferase): confidence 5, MedlinePlus

Term: chromosome 15q24 deletion syndrome
A chromosomal deletion syndrome that is characterized by dysmorphic facial features, intellectual disability and seizure, has material basis in autosomal dominant inheritance of mutation in the SIN3A gene causing partial deletion of the long arm of chromosome 15.
Identifier: DOID:0060395
Synonyms: 15q24 deletion; 15q24 microdeletion; 15q24 microdeletion syndrome; interstitial deletion of chromosome 15q24; SIN3A-related condition; SIN3A-related intellectual disability syndrome
Parent terms: is a autosomal dominant disease; is a chromosomal deletion syndrome; is a intellectual disability
